SRSF3 (serine and arginine rich splicing factor 3) (part 3 of 6)
Homo sapiens, GTRD 20.06

Method: at least one ChIP-seq meta-cluster of the factor in the promoter, -1000 to +100 bp from the transcription start site

Bound genes, continued:
ENSG00000245552, ENSG00000245694, ENSG00000245750, ENSG00000245768, ENSG00000245904, ENSG00000245910, ENSG00000246095, ENSG00000246100, ENSG00000246250, ENSG00000246263, ENSG00000246323, ENSG00000246334, ENSG00000246451, ENSG00000246560, ENSG00000246575, ENSG00000246851, ENSG00000246877, ENSG00000246889, ENSG00000246982, ENSG00000247199, ENSG00000247317, ENSG00000247324, ENSG00000247699, ENSG00000247735, ENSG00000248015,
ENSG00000248050, ENSG00000248092, ENSG00000248101, ENSG00000248121, ENSG00000248127, ENSG00000248155, ENSG00000248235, ENSG00000248275, ENSG00000248290, ENSG00000248587, ENSG00000248621, ENSG00000248668, ENSG00000248717, ENSG00000248727, ENSG00000248751, ENSG00000248861, ENSG00000248884, ENSG00000248916, ENSG00000248925, ENSG00000248986, ENSG00000248996, ENSG00000249012, ENSG00000249056, ENSG00000249085, ENSG00000249141,
ENSG00000249149, ENSG00000249189, ENSG00000249240, ENSG00000249249, ENSG00000249266, ENSG00000249288, ENSG00000249307, ENSG00000249319, ENSG00000249345, ENSG00000249372, ENSG00000249494, ENSG00000249516, ENSG00000249540, ENSG00000249565, ENSG00000249572, ENSG00000249599, ENSG00000249650, ENSG00000249669, ENSG00000249673, ENSG00000249740, ENSG00000249743, ENSG00000249773, ENSG00000249786, ENSG00000249819, ENSG00000249852,
ENSG00000249898, ENSG00000249967, ENSG00000249996, ENSG00000250031, ENSG00000250061, ENSG00000250159, ENSG00000250174, ENSG00000250222, ENSG00000250264, ENSG00000250299, ENSG00000250329, ENSG00000250332, ENSG00000250344, ENSG00000250385, ENSG00000250391, ENSG00000250508, ENSG00000250517, ENSG00000250562, ENSG00000250564, ENSG00000250613, ENSG00000250622, ENSG00000250644, ENSG00000250666, ENSG00000250678, ENSG00000250762,
ENSG00000250771, ENSG00000250778, ENSG00000250848, ENSG00000250850, ENSG00000250900, ENSG00000250938, ENSG00000250966, ENSG00000251015, ENSG00000251123, ENSG00000251131, ENSG00000251151, ENSG00000251161, ENSG00000251203, ENSG00000251284, ENSG00000251298, ENSG00000251304, ENSG00000251345, ENSG00000251396, ENSG00000251435, ENSG00000251445, ENSG00000251450, ENSG00000251461, ENSG00000251483, ENSG00000251508, ENSG00000251526,
ENSG00000251550, ENSG00000251569, ENSG00000251583, ENSG00000251604, ENSG00000251666, ENSG00000252139, ENSG00000252190, ENSG00000252410, ENSG00000252461, ENSG00000252839, ENSG00000253100, ENSG00000253120, ENSG00000253126, ENSG00000253133, ENSG00000253135, ENSG00000253242, ENSG00000253258, ENSG00000253266, ENSG00000253320, ENSG00000253338, ENSG00000253382, ENSG00000253395, ENSG00000253428, ENSG00000253483, ENSG00000253552,
ENSG00000253582, ENSG00000253590, ENSG00000253603, ENSG00000253633, ENSG00000253653, ENSG00000253669, ENSG00000253695, ENSG00000253720, ENSG00000253772, ENSG00000253823, ENSG00000253840, ENSG00000253853, ENSG00000253865, ENSG00000253963, ENSG00000254027, ENSG00000254064, ENSG00000254100, ENSG00000254140, ENSG00000254223, ENSG00000254233, ENSG00000254275, ENSG00000254279, ENSG00000254308, ENSG00000254333, ENSG00000254348,
ENSG00000254388, ENSG00000254481, ENSG00000254483, ENSG00000254518, ENSG00000254553, ENSG00000254554, ENSG00000254616, ENSG00000254635, ENSG00000254692, ENSG00000254732, ENSG00000254762, ENSG00000254779, ENSG00000254786, ENSG00000254791, ENSG00000254812, ENSG00000254854, ENSG00000254860, ENSG00000254929, ENSG00000254966, ENSG00000254974, ENSG00000255050, ENSG00000255054, ENSG00000255073, ENSG00000255085, ENSG00000255091,
ENSG00000255093, ENSG00000255121, ENSG00000255139, ENSG00000255145, ENSG00000255166, ENSG00000255198, ENSG00000255200, ENSG00000255234, ENSG00000255236, ENSG00000255254, ENSG00000255267, ENSG00000255292, ENSG00000255318, ENSG00000255326, ENSG00000255329, ENSG00000255339, ENSG00000255354, ENSG00000255418, ENSG00000255432, ENSG00000255439, ENSG00000255507, ENSG00000255508, ENSG00000255513, ENSG00000255517, ENSG00000255552,
ENSG00000255568, ENSG00000255575, ENSG00000255595, ENSG00000255606, ENSG00000255642, ENSG00000255663, ENSG00000255734, ENSG00000255835, ENSG00000255864, ENSG00000255872, ENSG00000255900, ENSG00000255916, ENSG00000255921, ENSG00000255949, ENSG00000255965, ENSG00000255966, ENSG00000255968, ENSG00000255992, ENSG00000256028, ENSG00000256030, ENSG00000256073, ENSG00000256100, ENSG00000256151, ENSG00000256167, ENSG00000256377,
ENSG00000256407, ENSG00000256464, ENSG00000256500, ENSG00000256514, ENSG00000256566, ENSG00000256591, ENSG00000256594, ENSG00000256632, ENSG00000256633, ENSG00000256646, ENSG00000256720, ENSG00000256725, ENSG00000256763, ENSG00000256804, ENSG00000256810, ENSG00000256825, ENSG00000256861, ENSG00000256917, ENSG00000256950, ENSG00000256963, ENSG00000256969, ENSG00000256984, ENSG00000257052, ENSG00000257129, ENSG00000257135,
ENSG00000257155, ENSG00000257179, ENSG00000257221, ENSG00000257252, ENSG00000257327, ENSG00000257355, ENSG00000257359, ENSG00000257360, ENSG00000257403, ENSG00000257433, ENSG00000257488, ENSG00000257582, ENSG00000257668, ENSG00000257718, ENSG00000257767, ENSG00000257800, ENSG00000257802, ENSG00000257830, ENSG00000257839, ENSG00000257921, ENSG00000257954, ENSG00000257989, ENSG00000258016, ENSG00000258017, ENSG00000258038,
ENSG00000258048, ENSG00000258082, ENSG00000258101, ENSG00000258168, ENSG00000258186, ENSG00000258256, ENSG00000258285, ENSG00000258290, ENSG00000258300, ENSG00000258311, ENSG00000258325, ENSG00000258384, ENSG00000258404, ENSG00000258446, ENSG00000258457, ENSG00000258465, ENSG00000258474, ENSG00000258504, ENSG00000258529, ENSG00000258539, ENSG00000258541, ENSG00000258568, ENSG00000258569, ENSG00000258633, ENSG00000258655,
ENSG00000258665, ENSG00000258666, ENSG00000258671, ENSG00000258674, ENSG00000258675, ENSG00000258690, ENSG00000258691, ENSG00000258704, ENSG00000258754, ENSG00000258777, ENSG00000258790, ENSG00000258851, ENSG00000258881, ENSG00000258924, ENSG00000258957, ENSG00000258967, ENSG00000258982, ENSG00000258999, ENSG00000259010, ENSG00000259047, ENSG00000259054, ENSG00000259060, ENSG00000259066, ENSG00000259080, ENSG00000259086,
ENSG00000259115, ENSG00000259132, ENSG00000259164, ENSG00000259171, ENSG00000259195, ENSG00000259215, ENSG00000259229, ENSG00000259236, ENSG00000259246, ENSG00000259251, ENSG00000259280, ENSG00000259308, ENSG00000259316, ENSG00000259319, ENSG00000259338, ENSG00000259346, ENSG00000259347, ENSG00000259349, ENSG00000259353, ENSG00000259374, ENSG00000259409, ENSG00000259413, ENSG00000259424, ENSG00000259433, ENSG00000259441,
ENSG00000259457, ENSG00000259461, ENSG00000259467, ENSG00000259489, ENSG00000259498, ENSG00000259522, ENSG00000259529, ENSG00000259546, ENSG00000259577, ENSG00000259579, ENSG00000259581, ENSG00000259595, ENSG00000259630, ENSG00000259642, ENSG00000259657, ENSG00000259685, ENSG00000259687, ENSG00000259707, ENSG00000259717, ENSG00000259738, ENSG00000259753, ENSG00000259755, ENSG00000259781, ENSG00000259784, ENSG00000259788,
ENSG00000259799, ENSG00000259826, ENSG00000259827, ENSG00000259832, ENSG00000259843, ENSG00000259863, ENSG00000259867, ENSG00000259874, ENSG00000259929, ENSG00000259943, ENSG00000260000, ENSG00000260005, ENSG00000260031, ENSG00000260057, ENSG00000260093, ENSG00000260101, ENSG00000260148, ENSG00000260156, ENSG00000260170, ENSG00000260219, ENSG00000260233, ENSG00000260240, ENSG00000260249, ENSG00000260281, ENSG00000260285,
ENSG00000260350, ENSG00000260352, ENSG00000260395, ENSG00000260413, ENSG00000260430, ENSG00000260475, ENSG00000260493, ENSG00000260498, ENSG00000260519, ENSG00000260521, ENSG00000260526, ENSG00000260537, ENSG00000260549, ENSG00000260565, ENSG00000260572, ENSG00000260608, ENSG00000260657, ENSG00000260658, ENSG00000260669, ENSG00000260678, ENSG00000260714, ENSG00000260729, ENSG00000260735, ENSG00000260742, ENSG00000260774,
ENSG00000260778, ENSG00000260803, ENSG00000260806, ENSG00000260837, ENSG00000260851, ENSG00000260870, ENSG00000260899, ENSG00000260924, ENSG00000260927, ENSG00000260932, ENSG00000260944, ENSG00000260991, ENSG00000260992, ENSG00000261002, ENSG00000261029, ENSG00000261067, ENSG00000261071, ENSG00000261130, ENSG00000261202, ENSG00000261220, ENSG00000261226, ENSG00000261239, ENSG00000261242, ENSG00000261333, ENSG00000261348,
ENSG00000261369, ENSG00000261416, ENSG00000261420, ENSG00000261423, ENSG00000261431, ENSG00000261437, ENSG00000261442, ENSG00000261459, ENSG00000261471, ENSG00000261485, ENSG00000261553, ENSG00000261575, ENSG00000261588, ENSG00000261595, ENSG00000261612, ENSG00000261635, ENSG00000261680, ENSG00000261717, ENSG00000261732, ENSG00000261800, ENSG00000261804, ENSG00000261821, ENSG00000261832, ENSG00000261884, ENSG00000261886,
ENSG00000262099, ENSG00000262248, ENSG00000262294, ENSG00000262302, ENSG00000262304, ENSG00000262400, ENSG00000262420, ENSG00000262481, ENSG00000262539, ENSG00000262560, ENSG00000262583, ENSG00000262587, ENSG00000262633, ENSG00000262660, ENSG00000262681, ENSG00000262703, ENSG00000262772, ENSG00000262831, ENSG00000262879, ENSG00000262903, ENSG00000263020, ENSG00000263045, ENSG00000263082, ENSG00000263096, ENSG00000263212,
ENSG00000263293, ENSG00000263307, ENSG00000263368, ENSG00000263370, ENSG00000263405, ENSG00000263460, ENSG00000263604, ENSG00000263606, ENSG00000263627, ENSG00000263709, ENSG00000263809, ENSG00000263884, ENSG00000264029, ENSG00000264070, ENSG00000264138, ENSG00000264148, ENSG00000264187, ENSG00000264193, ENSG00000264431, ENSG00000264538, ENSG00000264575, ENSG00000264589, ENSG00000264644, ENSG00000264663, ENSG00000264668,
ENSG00000264834, ENSG00000264881, ENSG00000264920, ENSG00000264970, ENSG00000265008, ENSG00000265028, ENSG00000265136, ENSG00000265257, ENSG00000265342, ENSG00000265428, ENSG00000265451, ENSG00000265460, ENSG00000265690, ENSG00000265888, ENSG00000266036, ENSG00000266149, ENSG00000266208, ENSG00000266288, ENSG00000266473, ENSG00000266707, ENSG00000266718, ENSG00000266824, ENSG00000266891, ENSG00000266904, ENSG00000266929,
ENSG00000266933, ENSG00000266950, ENSG00000266954, ENSG00000266969, ENSG00000266978, ENSG00000267001, ENSG00000267002, ENSG00000267047, ENSG00000267059, ENSG00000267063, ENSG00000267082, ENSG00000267084, ENSG00000267110, ENSG00000267113, ENSG00000267121, ENSG00000267129, ENSG00000267140, ENSG00000267144, ENSG00000267147, ENSG00000267157, ENSG00000267174, ENSG00000267179, ENSG00000267184, ENSG00000267191, ENSG00000267245,
ENSG00000267261, ENSG00000267265, ENSG00000267278, ENSG00000267280, ENSG00000267282, ENSG00000267287, ENSG00000267299, ENSG00000267303, ENSG00000267312, ENSG00000267321, ENSG00000267322, ENSG00000267332, ENSG00000267334, ENSG00000267340, ENSG00000267348, ENSG00000267383, ENSG00000267384, ENSG00000267395, ENSG00000267416, ENSG00000267417, ENSG00000267422, ENSG00000267426, ENSG00000267432, ENSG00000267436, ENSG00000267446,
ENSG00000267475, ENSG00000267477, ENSG00000267530, ENSG00000267532, ENSG00000267552, ENSG00000267557, ENSG00000267561, ENSG00000267598, ENSG00000267661, ENSG00000267662, ENSG00000267676, ENSG00000267689, ENSG00000267713, ENSG00000267714, ENSG00000267736, ENSG00000267737, ENSG00000267740, ENSG00000267750, ENSG00000267751, ENSG00000267765, ENSG00000267779, ENSG00000267786, ENSG00000267852, ENSG00000267858, ENSG00000267905,
ENSG00000267986, ENSG00000267990, ENSG00000268061, ENSG00000268133, ENSG00000268173, ENSG00000268266, ENSG00000268267, ENSG00000268336, ENSG00000268364, ENSG00000268580, ENSG00000268581, ENSG00000268729, ENSG00000268744, ENSG00000268750, ENSG00000268790, ENSG00000268797, ENSG00000268870, ENSG00000268957, ENSG00000269019, ENSG00000269026, ENSG00000269032, ENSG00000269037, ENSG00000269038, ENSG00000269054, ENSG00000269095,
ENSG00000269110, ENSG00000269118, ENSG00000269145, ENSG00000269179, ENSG00000269243, ENSG00000269303, ENSG00000269352, ENSG00000269403, ENSG00000269469, ENSG00000269514, ENSG00000269516, ENSG00000269546, ENSG00000269547, ENSG00000269580, ENSG00000269646, ENSG00000269681, ENSG00000269711, ENSG00000269737, ENSG00000269749, ENSG00000269921, ENSG00000269961, ENSG00000269968, ENSG00000270024, ENSG00000270177, ENSG00000270330,
ENSG00000270332, ENSG00000270405, ENSG00000270419, ENSG00000270437, ENSG00000270441, ENSG00000270469, ENSG00000270494, ENSG00000270532, ENSG00000270562, ENSG00000270587, ENSG00000270598, ENSG00000270604, ENSG00000270605, ENSG00000270623, ENSG00000270673, ENSG00000270682, ENSG00000270705, ENSG00000270708, ENSG00000270711, ENSG00000270761, ENSG00000270766, ENSG00000270799, ENSG00000270876, ENSG00000270993, ENSG00000271013,
ENSG00000271040, ENSG00000271071, ENSG00000271086, ENSG00000271099, ENSG00000271119, ENSG00000271222, ENSG00000271275, ENSG00000271335, ENSG00000271380, ENSG00000271397, ENSG00000271443, ENSG00000271474, ENSG00000271499, ENSG00000271536, ENSG00000271547, ENSG00000271573, ENSG00000271576, ENSG00000271586, ENSG00000271598, ENSG00000271609, ENSG00000271664, ENSG00000271711, ENSG00000271714, ENSG00000271727, ENSG00000271741,
ENSG00000271784, ENSG00000271810, ENSG00000271853, ENSG00000271855, ENSG00000271888, ENSG00000271938, ENSG00000271949, ENSG00000271991, ENSG00000272006, ENSG00000272057, ENSG00000272081, ENSG00000272086, ENSG00000272104, ENSG00000272145, ENSG00000272146, ENSG00000272162, ENSG00000272172, ENSG00000272192, ENSG00000272195, ENSG00000272205, ENSG00000272269, ENSG00000272273, ENSG00000272277, ENSG00000272282, ENSG00000272384,
ENSG00000272410, ENSG00000272442, ENSG00000272459, ENSG00000272502, ENSG00000272523, ENSG00000272524, ENSG00000272525, ENSG00000272562, ENSG00000272617, ENSG00000272647, ENSG00000272657, ENSG00000272661, ENSG00000272662, ENSG00000272663, ENSG00000272677, ENSG00000272679, ENSG00000272692, ENSG00000272693, ENSG00000272721, ENSG00000272734, ENSG00000272741, ENSG00000272752, ENSG00000272762, ENSG00000272772, ENSG00000272801,
ENSG00000272822, ENSG00000272853, ENSG00000272869, ENSG00000272888, ENSG00000272894, ENSG00000272921, ENSG00000272931, ENSG00000272933, ENSG00000272969, ENSG00000272994, ENSG00000273004, ENSG00000273015, ENSG00000273047, ENSG00000273049, ENSG00000273066, ENSG00000273084, ENSG00000273106, ENSG00000273129, ENSG00000273142, ENSG00000273151, ENSG00000273154, ENSG00000273155, ENSG00000273171, ENSG00000273179, ENSG00000273184,
ENSG00000273217, ENSG00000273249, ENSG00000273269, ENSG00000273270, ENSG00000273272, ENSG00000273291, ENSG00000273331, ENSG00000273340, ENSG00000273341, ENSG00000273345, ENSG00000273433, ENSG00000273485, ENSG00000273571, ENSG00000273596, ENSG00000273623, ENSG00000273628, ENSG00000273674, ENSG00000273677, ENSG00000273724, ENSG00000273784, ENSG00000273812, ENSG00000273870, ENSG00000273908, ENSG00000274114, ENSG00000274259,
ENSG00000274272, ENSG00000274293, ENSG00000274356, ENSG00000274420, ENSG00000274520, ENSG00000274594, ENSG00000274605, ENSG00000274627, ENSG00000274647, ENSG00000274693, ENSG00000274760, ENSG00000274874, ENSG00000274922, ENSG00000274949, ENSG00000274977, ENSG00000274985, ENSG00000275129, ENSG00000275157, ENSG00000275161, ENSG00000275198, ENSG00000275234, ENSG00000275294, ENSG00000275361, ENSG00000275372, ENSG00000275395,
ENSG00000275437, ENSG00000275468, ENSG00000275527, ENSG00000275559, ENSG00000275613, ENSG00000275630, ENSG00000275645, ENSG00000275646, ENSG00000275673, ENSG00000275674, ENSG00000275688, ENSG00000275871, ENSG00000275929, ENSG00000275942, ENSG00000275944, ENSG00000275945, ENSG00000276057, ENSG00000276087, ENSG00000276089, ENSG00000276116, ENSG00000276185, ENSG00000276210, ENSG00000276229, ENSG00000276302, ENSG00000276385,
ENSG00000276427, ENSG00000276470, ENSG00000276494, ENSG00000276496, ENSG00000276528, ENSG00000276530, ENSG00000276538, ENSG00000276664, ENSG00000276805, ENSG00000276991, ENSG00000277072, ENSG00000277108, ENSG00000277119, ENSG00000277142, ENSG00000277269, ENSG00000277324, ENSG00000277357, ENSG00000277460, ENSG00000277465, ENSG00000277469, ENSG00000277496, ENSG00000277502, ENSG00000277511, ENSG00000277524, ENSG00000277542,
ENSG00000277572, ENSG00000277583, ENSG00000277599, ENSG00000277602, ENSG00000277672, ENSG00000277764, ENSG00000277782, ENSG00000277809, ENSG00000277830, ENSG00000277878, ENSG00000277966, ENSG00000277967, ENSG00000277971, ENSG00000277986, ENSG00000278013, ENSG00000278020, ENSG00000278045, ENSG00000278083, ENSG00000278200, ENSG00000278330, ENSG00000278334, ENSG00000278404, ENSG00000278531, ENSG00000278572, ENSG00000278621,
ENSG00000278643, ENSG00000278650, ENSG00000278667, ENSG00000278773, ENSG00000278778, ENSG00000278797, ENSG00000278822, ENSG00000278909, ENSG00000278918, ENSG00000278922, ENSG00000278952, ENSG00000278964, ENSG00000278969, ENSG00000278982, ENSG00000278983, ENSG00000278986, ENSG00000278991, ENSG00000278993, ENSG00000278998, ENSG00000278999, ENSG00000279009, ENSG00000279010, ENSG00000279014, ENSG00000279021, ENSG00000279023,
ENSG00000279030, ENSG00000279048, ENSG00000279063, ENSG00000279066, ENSG00000279071, ENSG00000279075, ENSG00000279084, ENSG00000279086, ENSG00000279106, ENSG00000279114, ENSG00000279117, ENSG00000279119, ENSG00000279126, ENSG00000279133, ENSG00000279136, ENSG00000279140, ENSG00000279152, ENSG00000279161, ENSG00000279198, ENSG00000279212, ENSG00000279227, ENSG00000279233, ENSG00000279243, ENSG00000279244, ENSG00000279248,
ENSG00000279253, ENSG00000279257, ENSG00000279259, ENSG00000279273, ENSG00000279283, ENSG00000279294, ENSG00000279306, ENSG00000279322, ENSG00000279326, ENSG00000279363, ENSG00000279369, ENSG00000279382, ENSG00000279407, ENSG00000279409, ENSG00000279422, ENSG00000279423, ENSG00000279430, ENSG00000279441, ENSG00000279443, ENSG00000279446, ENSG00000279455, ENSG00000279488, ENSG00000279491, ENSG00000279531, ENSG00000279533,
ENSG00000279536, ENSG00000279539, ENSG00000279543, ENSG00000279555, ENSG00000279572, ENSG00000279581, ENSG00000279584, ENSG00000279586, ENSG00000279588, ENSG00000279601, ENSG00000279605, ENSG00000279609, ENSG00000279610, ENSG00000279613, ENSG00000279641, ENSG00000279650, ENSG00000279672, ENSG00000279673, ENSG00000279681, ENSG00000279689, ENSG00000279691, ENSG00000279693, ENSG00000279703, ENSG00000279711, ENSG00000279713,
ENSG00000279742, ENSG00000279744, ENSG00000279759, ENSG00000279775, ENSG00000279781, ENSG00000279785, ENSG00000279799, ENSG00000279813, ENSG00000279827, ENSG00000279840, ENSG00000279841, ENSG00000279859, ENSG00000279884, ENSG00000279886, ENSG00000279901, ENSG00000279925, ENSG00000279930, ENSG00000279931, ENSG00000279933, ENSG00000279959, ENSG00000279970, ENSG00000280003, ENSG00000280032, ENSG00000280035, ENSG00000280046,
ENSG00000280053, ENSG00000280062, ENSG00000280121, ENSG00000280122, ENSG00000280131, ENSG00000280132, ENSG00000280152, ENSG00000280161, ENSG00000280163, ENSG00000280177, ENSG00000280186, ENSG00000280187, ENSG00000280194, ENSG00000280211, ENSG00000280216, ENSG00000280226, ENSG00000280229, ENSG00000280231, ENSG00000280233, ENSG00000280239, ENSG00000280266, ENSG00000280277, ENSG00000280302, ENSG00000280303, ENSG00000280309,
ENSG00000280311, ENSG00000280318, ENSG00000280326, ENSG00000280331, ENSG00000280332, ENSG00000280363, ENSG00000280367, ENSG00000280406, ENSG00000280407, ENSG00000280417, ENSG00000280419, ENSG00000280426, ENSG00000280440, ENSG00000280530, ENSG00000280537, ENSG00000280571, ENSG00000280671, ENSG00000280683, ENSG00000280717, ENSG00000280850, ENSG00000280890, ENSG00000280893, ENSG00000280987, ENSG00000281010, ENSG00000281126,
ENSG00000281311, ENSG00000281348, ENSG00000281420, ENSG00000281501, ENSG00000281548, ENSG00000281808, ENSG00000282199, ENSG00000282278, ENSG00000282381, ENSG00000282682, ENSG00000282718, ENSG00000282827, ENSG00000282836, ENSG00000282870, ENSG00000282988, ENSG00000283005, ENSG00000283023, ENSG00000283040, ENSG00000283057, ENSG00000283108, ENSG00000283143, ENSG00000283151, ENSG00000283182, ENSG00000283189, ENSG00000283224,
ENSG00000283229, ENSG00000283234, ENSG00000283263, ENSG00000283265, ENSG00000283270, ENSG00000283294, ENSG00000283299, ENSG00000283321, ENSG00000283332, ENSG00000283352, ENSG00000283366, ENSG00000283396, ENSG00000283411, ENSG00000283430, ENSG00000283511, ENSG00000283515, ENSG00000283549, ENSG00000283563, ENSG00000283580, ENSG00000283590, ENSG00000283635, ENTPD1-AS1, ENTPD2, ENTPD3-AS1, ENTPD5,
ENTPD6, ENTPD8, ENTR1, ENTREP3, ENY2, EOGT, EOLA1, EOLA1-DT, EOLA2, EOLA2-DT, EP300, EP400, EP400P1, EPAS1, EPB41, EPB41L1, EPB41L2, EPB41L3, EPB41L5, EPB42, EPC1, EPC1-AS1, EPC2, EPCAM, EPCIP,
EPCIP-AS1, EPDR1, EPG5, EPHA1, EPHA10, EPHA2, EPHA3, EPHA8, EPHB1, EPHB3, EPHB4, EPHB6, EPHX1, EPHX2, EPHX3, EPIST, EPM2A, EPM2A-DT, EPM2AIP1, EPN1, EPN2, EPN3, EPOR, EPRS1, EPS15,
EPS15-AS1, EPS15L1, EPS8, EPS8L1, EPS8L2, EPS8L3, ERAL1, ERAP1, ERAS, ERBB2, ERBB3, ERBB4, ERBIN, ERC1, ERCC1, ERCC2, ERCC3, ERCC5, ERCC6, ERCC6L2, ERCC6L2-AS1, ERCC8, EREG, ERF, ERFE,
ERG28, ERGIC1, ERGIC2, ERGIC3, ERH, ERI2, ERI3-IT1, ERICH1, ERICH6, ERICH6-AS1, ERLEC1, ERLIN1, ERLIN2, ERMAP, ERMARD, ERMN, ERMP1, ERN1, ERN2, ERO1B, ERP29, ERP44, ERVK3-1, ERVMER34-1, ESAM,
ESAM-AS1, ESD, ESF1, ESM1, ESPL1, ESPN, ESPNL, ESR1, ESR2, ESRP1, ESRP2, ESRRA, ESS2, ESYT1, ESYT2, ETAA1, ETF1, ETFA, ETFB, ETFDH, ETFRF1, ETNK1, ETNK1-DT, ETNPPL, ETS2,
ETV2, ETV3, ETV4, ETV5, ETV6, EVA1A, EVA1B, EVC, EVC2, EVI5, EVI5L, EVL, EVPL, EVX1-AS, EWSAT1, EWSR1, EXD1, EXD3, EXO1, EXO5, EXOC1, EXOC3, EXOC3L2, EXOC3L4, EXOC4,
EXOC5, EXOC7, EXOC8, EXOG, EXOSC1, EXOSC10, EXOSC2, EXOSC3, EXOSC4, EXOSC5, EXOSC6, EXOSC7, EXOSC8, EXOSC9, EXT1, EXT2, EXTL1, EXTL2, EXTL3, EXTL3-AS1, EYA1, EYA2, EYA3, EZH1, EZH2,
EZR, EZR-AS1, F10, F12, F2R, F2RL1, F2RL3, F3, F5, F7, F8, FAABTP, FAAH, FAAP100, FAAP20, FABP1, FABP3, FABP5, FABP5P3, FADD, FADS1, FADS2, FADS3, FADS6, FAF1,
FAF2, FAH, FAHD2A, FAHD2B, FAIM, FAIM2, FALEC, FAM107B, FAM110A, FAM110C, FAM111A, FAM111A-DT, FAM111B, FAM114A1, FAM114A2, FAM117A, FAM117B, FAM120A, FAM120AOS, FAM120B, FAM120C, FAM124B, FAM131A, FAM131B-AS2, FAM133B,
FAM135A-AS1, FAM138B, FAM13B, FAM13C, FAM149B1, FAM161A, FAM161B, FAM162A, FAM162B, FAM167B, FAM168A, FAM168B, FAM169A, FAM171A1, FAM171B, FAM174A-DT, FAM174B, FAM174C, FAM178B, FAM180A, FAM181A-AS1, FAM181B, FAM184A, FAM184B, FAM187A,
FAM193A, FAM193B, FAM204A, FAM209A, FAM20A, FAM20B, FAM20C, FAM216A, FAM217A, FAM217B, FAM218A, FAM219B, FAM21EP, FAM222A, FAM222A-AS1, FAM222B, FAM227A, FAM227B, FAM228B, FAM229A, FAM229B, FAM234A, FAM237A, FAM239C, FAM241A,
FAM242A, FAM24B, FAM25EP, FAM30A, FAM32A, FAM3A, FAM3B, FAM3C, FAM41C, FAM47E, FAM50A, FAM50B, FAM53A, FAM53B, FAM76A, FAM76B, FAM78A, FAM81A, FAM86B3P, FAM86C1P, FAM86DP, FAM86GP, FAM86HP, FAM89A, FAM8A1,
FAM91A1, FAM99B, FAN1, FANCA, FANCD2, FANCI, FANCL, FANCM, FANK1, FAP, FAR1, FAR2, FARP1, FARP2, FARS2, FARS2-AS2, FARSA, FAS, FASN, FASTK, FASTKD1, FASTKD2, FASTKD3, FASTKD4, FASTKD5,
FAT1, FAT4, FAU, FAUP4, FAXDC2, FBF1, FBH1, FBLIM1, FBLN1, FBLN2, FBLN7, FBN1, FBN1-DT, FBN2, FBN3, FBRS, FBRSL1, FBXL12, FBXL13, FBXL14, FBXL15, FBXL16, FBXL17, FBXL18, FBXL19,
FBXL19-AS1, FBXL2, FBXL20, FBXL22, FBXL4, FBXL5, FBXL8, FBXL9P, FBXO11, FBXO15, FBXO17, FBXO2, FBXO21, FBXO22, FBXO24, FBXO25, FBXO27, FBXO28, FBXO3, FBXO30, FBXO31, FBXO32, FBXO33, FBXO34, FBXO34-AS1,
FBXO36, FBXO38, FBXO41, FBXO42, FBXO43, FBXO44, FBXO45, FBXO46, FBXO48, FBXO5, FBXO6, FBXO7, FBXO8, FBXO9, FBXW11, FBXW2, FBXW4, FBXW5, FBXW7, FBXW8, FBXW9, FCF1, FCGRT, FCHO1, FCHO2,
FCHSD1, FCHSD2, FCMR, FCN3, FCRL1, FCSK, FDFT1, FDPS, FDX2, FDXACB1, FDXR, FECH, FEM1A, FEM1B, FEN1, FENDRR, FER, FER1L4, FER1L5, FERMT2, FERMT3, FERRY3, FES, FEZF1, FEZF1-AS1,
FFAR1, FGD2, FGD4, FGD5, FGD5-AS1, FGD5P1, FGD6, FGF11, FGF12, FGF13, FGF13-AS1, FGF17, FGF19, FGF2, FGF21, FGF22, FGF5, FGF9, FGFBP2, FGFR1, FGFR2, FGFR3, FGFR4, FGFRL1, FGGY,
FGR, FH, FHAD1, FHDC1, FHIP1A, FHIP1A-DT, FHIP2B, FHL1P1, FHL2, FHL3, FHOD1, FHOD3, FIBCD1, FIBP, FICD, FIGN, FIGNL1, FILIP1L, FIMP1, FIP1L1, FIRRM, FIS1, FITM1, FIZ1, FKBP10,
FKBP11, FKBP15, FKBP1A, FKBP1B, FKBP2, FKBP3, FKBP4, FKBP5, FKBP7, FKBP8, FKBPL, FKRP, FKTN, FKTN-AS1, FLCN, FLG-AS1, FLII, FLJ13224, FLJ16779, FLJ30679, FLJ33534, FLJ38576, FLNA, FLNC, FLNC-AS1,
FLOT1, FLOT2, FLT3LG, FLT4, FLVCR1, FLVCR1-DT, FLVCR2, FLYWCH1, FLYWCH1-AS1, FLYWCH2, FMC1, FMC1-LUC7L2, FMNL1, FMNL1-AS1, FMNL2, FMNL3, FMO1, FMO5, FMR1-AS1, FN1, FN3KRP, FNBP4, FNDC1, FNDC10, FNDC3A,
FNDC3B, FNDC4, FNDC5, FNIP1, FNIP2, FNTA, FNTB, FO704657.1, FOLH1, FOS, FOSB, FOSL1, FOSL2, FOSL2-AS1, FOXA1, FOXA2, FOXD1, FOXD2-AS1, FOXD3, FOXD3-AS1, FOXF2, FOXF2-DT, FOXH1, FOXJ1, FOXJ2,
FOXJ3, FOXK1, FOXK2, FOXL1, FOXL2, FOXL2NB, FOXM1, FOXN2, FOXN3, FOXN3-AS1, FOXO1, FOXO1B, FOXO3, FOXP1, FOXP2, FOXP4, FOXP4-AS1, FOXQ1, FOXRED1, FOXRED2, FP565171.1, FPGS, FRA10AC1, FRAS1, FRAT1,
FRAT2, FREY1, FRG1, FRG1-DT, FRG1BP, FRG1CP, FRG1FP, FRG1HP, FRG1JP, FRG2KP, FRMD3, FRMD4A, FRMD5, FRMD6, FRMD6-AS1, FRMD8, FRRS1L, FRS2, FRS3, FRY, FRYL, FRZB, FSAF1, FSCN1, FSCN2,
FSD1, FSD1L, FSIP1, FSIP2, FST, FSTL3, FTCD, FTCDNL1, FTH1, FTL, FTLP20, FTMT, FTO, FTSJ3, FUBP1, FUBP3, FUCA1, FUCA2, FUNDC1, FUNDC2, FUOM, FURIN, FUS, FUT1, FUT3,
FUT5, FUT6, FUT8, FUT9, FUZ, FXN, FXR1, FXYD1, FXYD2, FXYD3, FXYD4, FXYD5, FXYD7, FYB2, FYN, FYRD1, FYTTD1, FZD1, FZD2, FZD3, FZD4, FZD4-DT, FZD8, FZD9, FZR1,
G0S2, G2E3, G2E3P1, G3BP1, G3BP2, G6PC3, G6PD, GAA, GAB1, GAB2, GABARAP, GABARAPL1, GABARAPL2, GABBR1, GABBR2, GABPA, GABPB1, GABRA1, GABRB2, GABRD, GABRG3, GACAT1, GAD1, GAD2, GADD45B,
GADD45GIP1, GAK, GAL, GAL3ST1, GAL3ST4, GALC, GALE, GALK1, GALK2, GALM, GALNS, GALNT1, GALNT10, GALNT11, GALNT12, GALNT2, GALNT4, GALNT6, GALNT7, GALNT7-DT, GALNT8, GALNT9, GALT, GAMT, GANAB,
GANC, GAPDH, GAPDHS, GAPVD1, GAR1, GAR1-DT, GAREM1, GAREM2, GARNL3, GARRE1, GARS1, GART, GAS2, GAS2L1, GAS2L1P2, GAS2L3, GAS5, GAS7, GAS8-AS1, GASK1A, GASK1B, GASK1B-AS1, GAST, GATA2, GATA4,
GATA5, GATA6, GATA6-AS1, GATAD1, GATAD2A, GATAD2B, GATB, GATC, GATD1, GATD1-DT, GATM, GBA1, GBA1LP, GBA2, GBGT1, GBX1, GBX2, GCA, GCAT, GCC2, GCC2-AS1, GCDH, GCFC2, GCGR, GCH1,
GCHFR, GCK, GCKR, GCLC, GCLM, GCM1, GCM2, GCN1, GCOM1, GCSAML, GCSHP6, GCSIR, GDAP1L1, GDE1, GDF15, GDF2, GDF6, GDF7, GDF9, GDI1, GDI2, GDNF, GDPD1, GDPD2, GDPD3,
GDPD5, GDPGP1, GEMIN2, GEMIN4, GEMIN5, GEMIN6, GEMIN7, GEN1, GET1, GET3, GET4, GFAP, GFER, GFI1, GFI1B, GFM1, GFM2, GFOD1, GFOD2, GFOD3P, GFPT1, GFRA4, GFUS, GFY, GGA1,
GGA2, GGA3, GGACT, GGCT, GGCTP1, GGCX, GGH, GGN, GGNBP2, GGPS1, GGT1, GGT7, GGTLC2, GH1, GHDC, GHRHR, GHRL, GID4, GID8, GIGYF1, GIGYF2, GIMAP5, GIN1, GINS1, GINS2,
GINS3, GIPC1, GIPC2, GIPR, GIT1, GIT2, GJA3, GJB1, GJB3, GJC1, GJC2, GJD2-DT, GJD3, GK, GLB1, GLB1L, GLB1L3, GLCCI1, GLCE, GLDC, GLE1, GLI1, GLI2, GLI3, GLI4,
GLIPR1L2, GLIPR2, GLIS1, GLIS2, GLIS2-AS1, GLMN, GLMP, GLOD4, GLP1R, GLRX, GLRX2, GLRX5, GLRX5P3, GLS, GLS2, GLT8D1, GLT8D2, GLTC1, GLTP, GLTPD2, GLUD1, GLUD1P2, GLUD2, GLUL, GLYATL1,
GLYCTK, GLYR1, GMCL2, GMDS, GMDS-DT, GMEB1, GMEB2, GMFB, GMFG, GMIP, GML, GMNN, GMPPA, GMPR, GMPR2, GMPS, GMPSP1, GNA11, GNA12, GNA13, GNA15, GNA15-DT, GNAI1, GNAI2, GNAI3
